# MP_ABSENT_B_CELLS

Organism: Mus musculus
Source: MSigDB 2026.2.Mm, Mammalian Phenotype Ontology

absence of lymphocytes that expresses membrane-bound antibody, and differentiate into antibody-secreting plasma cells and memory cells upon interaction with antigen; B cells are the primary lymphocyte responsible for humoral immunity, and are most effective against extracellular pathogens

Members (13):
Spi1, Gon4l, Cd79b, Ighm, Dclre1c, Jak3, Col7a1, Fnip1, Tcf3, Bcl11a, Ikzf1, Rag1, Prkdc

Exact source: MP:0008071
